Organism: Candida albicans SC5314
Source: Gene Ontology annotations
Aspect: molecular function
Evidence codes: IBA biological aspect of ancestor; IEA electronic annotation; IGI genetic interaction; ISA sequence alignment

Genes annotated directly (4):
- ASC1 (40S ribosomal protein RACK1): enables, IGI with SGD:S000004722 PMID:21221944; ISA PMID:21221944
- CAALFM_C307170CA (GTPase-activating protein): enables, IEA
- GDI1 (Gdi1p): enables, IEA
- TIF5 (translation initiation factor eIF5): enables, IBA

Further genes annotated to more specific terms (4):
CAALFM_C101840CA, RDI1, CAALFM_C114020WA, CAALFM_C601480WA

GO term: GDP-dissociation inhibitor activity
Prevents the dissociation of GDP from a GTPase, thereby preventing GTP from binding.
Identifier: GO:0005092
Synonyms: GDI
Parent terms: is a GTPase regulator activity
Child terms with annotated genes: Rab GDP-dissociation inhibitor activity (1); Rho GDP-dissociation inhibitor activity (4)
